MHC Class I Receptor Activity (GO:0032393)
Homo sapiens, Enrichr library GO Molecular Function 2026

Set type: genes annotated to a Gene Ontology molecular function
Resource: http://www.geneontology.org/

Genes (15):
CD160, KIR3DS1, KLRF1, LILRA1, LILRA2, LILRA3, LILRA4, LILRA5, LILRA6, LILRB1, LILRB2, LILRB3, LILRB4, LILRB5, MR1
